Set: hyperlipidemias; hypertension
Species: Homo sapiens
Database: Harmonizome dataset GAD Gene-Disease Associations
Description: disease cluster belonging to disease group cardiovascular (Genetic Association Database)
Set type: disease
Association: gene-disease associations curated from genetic association studies
Measurement: genetic association by data aggregation from genome-wide association and other genetic association studies

Genes (15):
RGS2, ADRB3, GNB3, AGT, SREBF2, LPL, APOB, AGTR2, APOA1, ACE, APOE, MTTP, LIPC, ADRB2, CETP
